Disease: lacrimal duct obstruction
Species: Homo sapiens
Database: Alliance of Genome Resources disease annotations
Description: Interference with the secretion of tears by the lacrimal glands. Obstruction of the LACRIMAL SAC or NASOLACRIMAL DUCT causing acute or chronic inflammation of the lacrimal sac (DACRYOCYSTITIS). It is caused also in infants by failure of the nasolacrimal duct to open into the inferior meatus and occurs about the third week of life. In adults occlusion may occur spontaneously or after injury or nasal disease. (Newell, Ophthalmology: Principles and Concepts, 7th ed, p250)
Identifier: DOID:13929
Synonyms: blocked lacrimal canaliculus; IGSF3-RELATED CONDITION; lacrimal duct defect; Lacrimal Duct Obstructions; LCDD; NASOLACRIMAL DUCT OBSTRUCTION
Parent terms: is a lacrimal apparatus disease
Child terms with annotated genes: ADULT syndrome (1)
Evidence codes: IAGP association of genotype and phenotype

Associated genes (1):
- IGSF3 (immunoglobulin superfamily member 3): implicated, IAGP

Further genes annotated to more specific terms (1):
TP63
